homogentisate 1,2-dioxygenase activity
Macaca mulatta, Gene Ontology annotations

Catalysis of the reaction: homogentisate + O2 = 4-maleylacetoacetate + H+.

Identifier: GO:0004411
Parent terms: is a oxidoreductase activity, acting on single donors with incorporation of molecular oxygen, incorporation of two atoms of oxygen
Aspect: molecular function
Evidence codes: IBA biological aspect of ancestor; IEA electronic annotation

Genes annotated directly (1):
- HGD (homogentisate 1,2-dioxygenase): enables, IEA; IBA
